Organism: Sus scrofa
Source: Gene Ontology annotations
Aspect: biological process
Evidence codes: IBA biological aspect of ancestor

Genes annotated directly: involved in, IBA (6):
- LPCAT3 (lysophosphatidylcholine acyltransferase 3)
- MBOAT1 (membrane bound O-acyltransferase domain containing 1)
- MBOAT2 (membrane bound O-acyltransferase domain containing 2)
- MBOAT4 (membrane bound O-acyltransferase domain containing 4)
- MBOAT7 (membrane bound O-acyltransferase domain containing 7)
- PORCN (porcupine O-acyltransferase)

Further genes annotated to more specific terms (102):
- ABCD1 (ATP binding cassette subfamily D member 1)
- ABCD2 (ATP binding cassette subfamily D member 2)
- ABCD3 (ATP binding cassette subfamily D member 3)
- ABCD4 (ATP binding cassette subfamily D member 4)
- ACAD10 (acyl-CoA dehydrogenase family member 10)
- ACAD11 (acyl-CoA dehydrogenase family member 11)
- ACADL (acyl-CoA dehydrogenase long chain)
- ACADM (acyl-CoA dehydrogenase medium chain)
- ACADS (acyl-CoA dehydrogenase short chain)
- ACADVL (acyl-CoA dehydrogenase very long chain)
- ACOX1 (acyl-CoA oxidase 1)
- ACOX2 (acyl-CoA oxidase 2)
- ACOX3 (acyl-CoA oxidase 3, pristanoyl)
- ACOXL (acyl-CoA oxidase like)
- ADH4 (alcohol dehydrogenase 4 (class II), pi polypeptide)
- ADIPOR1 (adiponectin receptor 1)
- ALOX12 (arachidonate 12-lipoxygenase, 12S type)
- ALOX12B (arachidonate 12-lipoxygenase, 12R type)
- ALOX15 (arachidonate 15-lipoxygenase)
- ALOX15B (arachidonate 15-lipoxygenase type B)
- ALOX5 (arachidonate 5-lipoxygenase)
- ALOXE3 (arachidonate lipoxygenase 3)
- AUH (AU RNA binding methylglutaconyl-CoA hydratase)
- BDH2 (3-hydroxybutyrate dehydrogenase 2)
- BPNT1 (3'(2'), 5'-bisphosphate nucleotidase 1)
- BPNT2 (3'(2'), 5'-bisphosphate nucleotidase 2)
- CHKB (choline kinase beta)
- CPT1A (carnitine palmitoyltransferase 1A)
- CPT1B (carnitine palmitoyltransferase 1B)
- CPT1C (carnitine palmitoyltransferase 1C)
- CPT2 (carnitine palmitoyltransferase 2)
- CROT (carnitine O-octanoyltransferase)
- CYP4V2 (cytochrome P450 family 4 subfamily V member 2)
- DECR1 (2,4-dienoyl-CoA reductase 1)
- DGKA (diacylglycerol kinase alpha)
- DGKD (diacylglycerol kinase delta)
- DGKG (diacylglycerol kinase gamma)
- DGKI (diacylglycerol kinase iota)
- DGKQ (diacylglycerol kinase theta)
- ECH1 (enoyl-CoA hydratase 1)
- ECHS1 (enoyl-CoA hydratase, short chain 1)
- ECI1 (enoyl-CoA delta isomerase 1)
- ECI2 (enoyl-CoA delta isomerase 2)
- EHHADH (enoyl-CoA hydratase and 3-hydroxyacyl CoA dehydrogenase)
- EPHX2 (epoxide hydrolase 2)
- ETFB (electron transfer flavoprotein subunit beta)
- FIG4 (FIG4 phosphoinositide 5-phosphatase)
- GCDH (glutaryl-CoA dehydrogenase)
- HACL1 (2-hydroxyacyl-CoA lyase 1)
- HADH (hydroxyacyl-CoA dehydrogenase)
- HADHA (hydroxyacyl-CoA dehydrogenase trifunctional multienzyme complex subunit alpha)
- HADHB (hydroxyacyl-CoA dehydrogenase trifunctional multienzyme complex subunit beta)
- HAO1 (hydroxyacid oxidase 1)
- HAO2 (hydroxyacid oxidase 2)
- HSD17B10 (hydroxysteroid 17-beta dehydrogenase 10)
- HSD17B4 (hydroxysteroid 17-beta dehydrogenase 4)
- IMPA1 (inositol monophosphatase 1)
- IMPA2 (inositol monophosphatase 2)
- INPP1 (inositol polyphosphate-1-phosphatase)
- INPP5A (inositol polyphosphate-5-phosphatase A)
- INPP5B (inositol polyphosphate-5-phosphatase B)
- INPP5D (inositol polyphosphate-5-phosphatase D)
- INPP5E (inositol polyphosphate-5-phosphatase E)
- INPP5F (inositol polyphosphate-5-phosphatase F)
- INPP5J (inositol polyphosphate-5-phosphatase J)
- INPP5K (inositol polyphosphate-5-phosphatase K)
- INPPL1 (inositol polyphosphate phosphatase like 1)
- LOC100522569 (complement C1q and tumor necrosis factor-related protein 9)
- LOC100739485 (phosphatidylinositol-3,5-bisphosphate 3-phosphatase MTMR6)
- LOC106510645 (myotubularin-related protein 9-like)
- MTLN (mitoregulin)
- MTM1 (myotubularin 1)
- MTMR1 (myotubularin related protein 1)
- MTMR2 (myotubularin related protein 2)
- MTMR3 (myotubularin related protein 3)
- MTMR4 (myotubularin related protein 4)
- MTMR7 (myotubularin related protein 7)
- MTMR8 (myotubularin related protein 8)
- MTMR9 (myotubularin related protein 9)
- OCRL (OCRL inositol polyphosphate-5-phosphatase)
- OTOL1 (otolin 1)
- PEX2 (peroxisomal biogenesis factor 2)
- PHYH (phytanoyl-CoA 2-hydroxylase)
- PIP4P1 (phosphatidylinositol-4,5-bisphosphate 4-phosphatase 1)
- PIP4P2 (phosphatidylinositol-4,5-bisphosphate 4-phosphatase 2)
- PLPP1 (phospholipid phosphatase 1)
- PLPP2 (phospholipid phosphatase 2)
- PLPP3 (phospholipid phosphatase 3)
- PLPP4 (phospholipid phosphatase 4)
- PLPP5 (phospholipid phosphatase 5)
- PLPP6
- PLPPR1 (phospholipid phosphatase related 1)
- PLPPR2 (phospholipid phosphatase related 2)
- PLPPR3 (phospholipid phosphatase related 3)
- PLPPR4 (phospholipid phosphatase related 4)
- PLPPR5 (phospholipid phosphatase related 5)
- PPARD (peroxisome proliferator activated receptor delta)
- SAMD1 (sterile alpha motif domain containing 1)
- SGPP1 (sphingosine-1-phosphate phosphatase 1)
- SGPP2 (sphingosine-1-phosphate phosphatase 2)
- SYNJ1 (synaptojanin 1)
- SYNJ2 (synaptojanin 2)

GO term: lipid modification
The covalent alteration of one or more fatty acids in a lipid, resulting in a change in the properties of the lipid.
Identifier: GO:0030258
Parent terms: is a lipid metabolic process
Child terms with annotated genes: lipid oxidation (54); lipid phosphorylation (5); phospholipid dephosphorylation (43)
